O-phospho-L-serine:2-oxoglutarate transaminase activity
Gallus gallus, Gene Ontology annotations

Catalysis of the reaction: O-phospho-L-serine + 2-oxoglutarate = 3-phosphonooxypyruvate + L-glutamate.

Identifier: GO:0004648
Synonyms: O-phospho-L-serine:2-oxoglutarate aminotransferase activity
Parent terms: is a transaminase activity
Aspect: molecular function
Evidence codes: IBA biological aspect of ancestor; IEA electronic annotation

Genes annotated directly (1):
- PSAT1 (phosphoserine aminotransferase 1): enables, IEA; IBA
